Transcription factor: AEBP2 (AE binding protein 2)
Species: Homo sapiens
Database: DoRothEA, low-confidence levels D and E
Confidence scale: A (highest, curated) to E (lowest, predicted from motifs or co-expression)

Confidence E, positive mode of regulation (739):
ABCE1 ABHD13 ABI1 ABI2 ACADS ACTR3 AFF4 AFG2A AFTPH AGPAT2 AHR AKAP11 AKAP6 AKT1S1 ALG13 ALMS1 AMD1 ANAPC10 ANKRD13C ANKRD46 ANKS1B ANP32E ANTXR1 AP1AR AP1B1
AP3S1 AP4S1 APMAP APPBP2 APPL1 ARAP2 ARB2A ARFIP1 ARHGAP42 ARHGAP5 ARHGEF12 ARHGEF3 ARID1B ARID4B ARIH1 ARK2N ARL13B ARL5A ARL5B ARL8B ARLN ARMC10 ARMCX1 ATAD1 ATAD2B
ATF1 ATF2 ATF3 ATF7 ATL2 ATP2B1 ATP7A ATP8B1 ATRX ATXN1 ATXN7 B3GAT2 BACH1 BAG4 BBS9 BBX BCAP31 BCLAF1 BDP1 BICD1 BICD2 BIRC2 BLOC1S5 BLOC1S6 BLTP3B
BLZF1 BMI1 BMPR1A BMPR2 BRAF BRD10 BRMS1L BTN2A1 C11orf58 C1orf198 C1orf52 C1QB C21orf91 C5orf24 CAAP1 CADM1 CAMLG CAMSAP2 CASD1 CBFB CCDC59 CCDC6 CCNH CCNI CCP110
CCSER2 CD163 CD2AP CDC50A CDC73 CDK14 CDK17 CDKAL1 CDKN1B CDR2 CENPC CEP112 CEP128 CEP170 CEP85L CFAP97 CFP CGGBP1 CHIC1 CHML CHMP2B CHORDC1 CLDND1 CLEC2B CLUH
CNBP CNOT2 CNOT4 CNOT6 CNOT6L CNOT7 CNRIP1 COMMD10 COPS2 CPEB3 CPED1 CPLANE1 CPSF6 CREB1 CRYZL1 CSNK1G3 CTDSPL2 CTNNAL1 CTTNBP2NL CWC22 CWC27 CWF19L2 CYLD DAAM1 DARS1
DCK DCUN1D4 DEK DENND5B DENND6A DGKH DIPK2A DNAJB4 DNAJB6 DPH6 DPM1 DPP3 DPY19L4 DTWD1 DUSP11 DYNC1LI1 DYNLT3 DYRK1A DZIP1 ECD EEA1 EEF1AKMT2 EFR3A EGLN1 EIF3E
EIF4A2 EIF4E ELF1 ELK4 EMC2 ENAH EPC1 EPC2 ESCO1 ESYT2 EXOC5 EXOC6B FAH FAM133B FAM13B FAM199X FAM220A FAM227B FAM8A1 FAM91A1 FAR1 FAS FASN FBXL3 FBXO28
FBXO34 FGF7 FGFR1OP2 FMR1 FNDC3A FOXP1 FRS2 FXR1 FYTTD1 FZD3 FZD6 G2E3 G6PC3 G6PD GAB1 GABARAPL2 GABPA GDAP2 GEM GGPS1 GKAP1 GLS GMFB GMPS GNA13
GNG12 GOLM2 GOLPH3 GPATCH2 GPBP1 GPD1 GPT GPX1 GRINA GTF2F2 GUCY1B1 GULP1 H3-3A HACE1 HAPSTR1 HDAC2 HDX HECA HES1 HMGB1 HMGN1 HNRNPA3 HNRNPC HNRNPD HNRNPH3
HNRNPLL HNRNPR HOOK3 HSPA4L HUS1 HYCC1 ICE2 IDS IFRD1 IMMP2L INPP4B INTS6 IRF2BP2 ITCH ITGAV ITM2B ITPRID2 JAZF1 KAT6A KAT7 KATNAL1 KBTBD2 KHDRBS1 KIAA1586 KIF27
KIF5B KLHL20 KLHL28 KMT2A KMT2E KPNA4 KPNA5 KRABD5 KTN1 LAMTOR1 LAMTOR3 LATS1 LCA5 LCORL LEPR LIX1L LMAN1 LMBR1 LMBRD1 LRCH1 LRCH2 LRCH3 LRP12 LRRC70 LSM14A
MAGI3 MAGOHB MALT1 MAP3K7 MAP4K5 MAPK8 MARCHF7 MAT2B MATR3 MAX MBD2 MBD5 MBNL1 MBNL2 MCPH1 MCU MDFIC MEAF6 MED13 MED21 MED6 METTL15 METTL9 MEX3C MGAT1
MIB1 MICU3 MIER1 MIGA1 MINDY2 MINDY3 MIPOL1 MLLT3 MNAT1 MOB1B MORC3 MOSPD1 MRPL42 MT-ATP8 MT-ND5 MT-ND6 MTAP MTCO2P12 MTF2 MTMR2 MTPN MYNN MYO3A MZT1 NAA15
NAA30 NAA50 NAB1 NAF1 NAPB NBEAL1 NCK1 NDE1 NECAB1 NECAP1 NEDD1 NEDD4 NEK7 NEXMIF NFE2L2 NFYA NKRF NMD3 NPTN NR1D2 NR3C1 NSD3 NT5C3A NUCKS1 NUDCD1
NUDT22 NUDT4 NUFIP2 NUMB NUP58 NUS1 OAT OPLAH OPTN OSBPL8 OTUD4 OTUD6B OTULIN OXLD1 OXR1 PABIR1 PACRGL PAPOLA PAQR3 PARP11 PAWR PC PCBP2 PCGF5 PCK2
PCMTD1 PCNP PCYT2 PDE4D PDE5A PDLIM3 PDLIM5 PDS5A PEG10 PEX13 PGAP1 PGAP6 PGD PGP PHF10 PHF20L1 PHF3 PHF6 PHIP PI4K2B PIBF1 PICALM PIK3CA PITPNB PJA2
PKN2 PLCB1 PLEKHA1 PLEKHA2 PLEKHA3 PLS3 PLSCR4 PM20D2 PNRC1 PNRC2 POC1B POLK POLR2M POR PPIG PPIL4 PPP1CC PPP1R12A PPP1R2 PPP1R3B PPP2R2A PPP2R5E PPP3CA PPP3CB PPP3R1
PPP4R2 PPP4R3A PPP4R3B PREPL PRKAA2 PRKAR1A PRKCI PRKG1 PRKRA PRMT9 PRNP PRPF18 PSIP1 PTBP3 PTGES3 PTK2 PTP4A1 PTPN12 PUM1 PUM2 PURA PURB PYGO1 QKI RAB11FIP2
RAB14 RAB18 RAB21 RAB28 RAB33B RAB3GAP1 RAB5A RAB6A RABGAP1L RAD51B RALGAPA1 RAP1A RAPGEF6 RASA2 RASGEF1B RB1 RBM27 RBM7 RBMS1 RBMX RBP4 RBPJ RCOR1 REEP3 REV1
RHOQ RHOT1 RIF1 RIMKLB RLF RLIG1 RLIM RNF11 RNF111 RNF138 RNF180 RNF2 RNF217 RO60 RORA RP2 RPE RPL15 RPL22 RPRD1A RPS6KA2 RPS6KB1 RSF1 RSL24D1 RSRC2
RUFY2 RUFY3 RYBP RYK SAMD8 SAMTOR SARNP SAV1 SCAMP1 SCAPER SCLT1 SCML2 SDE2 SEC22A SEC24B SEC62 SENP6 SEPTIN10 SEPTIN7 SERPINI1 SETBP1 SGMS1 SH3RF1 SIAH1 SINHCAF
SIRT1 SKIL SLAIN2 SLC25A1 SLC25A32 SLC30A7 SLC38A12 SLC4A7 SLC5A3 SLC66A2 SLC71A1 SLMAP SMAD2 SMAD5 SMC5 SMCHD1 SMNDC1 SMURF2 SNAPC1 SNRK SNRNP27 SNX16 SNX25 SNX8 SOCS5
SP3 SPICE1 SPIN1 SPOPL SPRED1 SPRED2 SPRY1 SRGAP2C SRPK2 SRRM1 SRSF3 SRSF7 SS18 SSBP2 SSU72 STAG2 STAM2 STAU2 STK3 STK38L STK4 STRN STRN3 STX6 STXBP3
SUB1 SUDS3 SUMO2 SUZ12 SVIP SYTL2 TAB2 TAF1D TAF3 TAF7 TAF9B TANK TAOK1 TBC1D15 TBC1D16 TBC1D23 TCEA1 TCEAL7 TCF12 TCF4 TCIM TCN2 TDRD3 TEAD3 TENT4B
TERF1 TERF2IP TET2 TEX10 THUMPD2 TLK1 TLK2 TM9SF3 TMA16 TMEM120A TMEM123 TMEM135 TMEM167B TMEM263 TMEM53 TMEM68 TMOD3 TNKS2 TOMM20 TOPORS TRA2B TRAPPC6B TRIM23 TRMT11 TSC22D2
TSNAX TST TTBK2 TTC33 TTC39B TULP3 TWSG1 UBA2 UBA6 UBE2B UBE2D1 UBE2D2 UBE2D3 UBE2E1 UBE2E2 UBE2V2 UBE2W UBE3A UBQLN2 UBR1 UFM1 UIMC1 UMAD1 UPF3B URI1
USP12 USP15 USP25 VAPA VEZT VGLL4 VMA21 VPS26A VPS37A VSIG4 WAC WAPL WASL WDFY1 WWP1 WWTR1 YAF2 YAP1 YES1 YPEL5 YTHDC1 YY1AP1 ZBTB10 ZBTB11 ZBTB20
ZBTB21 ZBTB42 ZBTB7B ZC2HC1A ZC3H15 ZC3H7A ZCCHC2 ZCCHC7 ZCWPW2 ZDBF2 ZDHHC17 ZDHHC20 ZDHHC21 ZFAND1 ZFP36L1 ZFR ZFYVE16 ZHX1 ZMAT3 ZMYM5 ZNF136 ZNF143 ZNF146 ZNF148 ZNF207
ZNF227 ZNF280D ZNF326 ZNF451 ZNF460 ZNF548 ZNF567 ZNF568 ZNF644 ZNF649 ZNF654 ZNF678 ZNHIT6 ZZZ3
